Set: M059J
Species: Homo sapiens
Database: Harmonizome dataset COSMIC Cell Line Gene CNV Profiles
Description: disease: malignant glioblastoma; glioma (Cell Line Ontology, CLO_0007445)
Set type: cell line
Association: gene-cell line associations by copy number variation of gene across cell lines
Measurement: copy number variation by microarray

Low copy number (1):
- NSFP1 (N-ethylmaleimide-sensitive factor pseudogene 1)
